granular corneal dystrophy 2
Mus musculus, Alliance of Genome Resources disease annotations

An corneal granular dystrophy that is characterized by recurrent erosions and stellate or thorn-like opacification located in the cornea, hyaline and amyloid deposits in the stroma, and progressive vision loss later in life, and has material basis in autosomal dominant inheritance of mutation of transforming growth factor beta-induced gene on chromosome 5q31.1, which encodes keratoepithelin. Abnormalities lead to increased hyaline and amyloid protein deposition and disruption of the corneal surface.

Identifier: DOID:0060444
Synonyms: ACD; Avellino corneal dystrophy; CDA; CGD2; combined granular-lattice corneal dystrophies; combined granular-lattice corneal dystrophy
Parent terms: is a granular corneal dystrophy
Evidence codes: IEA electronic annotation

Associated genes (1):
- Tgfbi (transforming growth factor, beta induced): implicated via orthology, IEA based on TGFBI (Hsa)
